PMC9169495-cd-21-0813 Supplementary Methods And Figures suppst1-st10.docx-9-ABL1 ABL1
Homo sapiens, Enrichr library Rummagene kinases

Study: PMC9169495
Set type: gene sets mined from supplementary tables of open-access papers
Resource: https://rummagene.com/

Genes (30):
ARAF AURKB BCORL1 CARD11 CDC73 CDKN2C CSF1R DOT1L ERG FANCG FGF4 FLT4 GATA6 GSK3B IGF2 JAK2 KIT MAGI2 MEN1 NOTCH2 PALB2 PIK3CB PREX2 RAD50 ROS1
SLIT2 SOX2 SUFU TOP1 WT1
